Organism: Homo sapiens
Source: miEAA, miRTarBase mature

microRNAs (61):
hsa-miR-4292, hsa-miR-8052, hsa-miR-6810-3p, hsa-miR-769-5p, hsa-miR-30c-2-3p, hsa-miR-2467-5p, hsa-miR-491-5p, hsa-miR-4793-5p, hsa-miR-30c-1-3p, hsa-miR-124-3p, hsa-miR-3192-5p, hsa-miR-4306, hsa-miR-4294, hsa-miR-6749-3p, hsa-miR-6759-5p, hsa-miR-125a-3p, hsa-miR-6796-5p, hsa-miR-4644, hsa-miR-1289, hsa-miR-6793-5p, hsa-miR-1278, hsa-miR-7160-3p, hsa-miR-3198, hsa-miR-3199, hsa-miR-4265,
hsa-miR-5196-3p, hsa-miR-6788-5p, hsa-miR-3925-5p, hsa-miR-5090, hsa-miR-7106-3p, hsa-miR-100-3p, hsa-miR-6775-5p, hsa-miR-6775-3p, hsa-miR-331-3p, hsa-miR-4309, hsa-miR-6801-3p, hsa-miR-296-3p, hsa-miR-4515, hsa-miR-4260, hsa-miR-4508, hsa-miR-425-3p, hsa-miR-6791-5p, hsa-miR-6758-5p, hsa-miR-193b-3p, hsa-miR-6731-5p, hsa-miR-6727-5p, hsa-miR-183-5p, hsa-miR-1291, hsa-miR-6856-5p, hsa-miR-100-5p,
hsa-miR-744-5p, hsa-miR-4296, hsa-miR-6075, hsa-miR-6878-5p, hsa-miR-320a-3p, hsa-miR-4322, hsa-miR-4721, hsa-miR-8085, hsa-miR-99a-5p, hsa-miR-185-5p, hsa-miR-6761-5p

microRNA set: CAPNS1
